monosialoganglioside sialyltransferase activity (GO:0047288)
Mus musculus, miEAA, GO Annotations indirect mature

microRNAs (11):
- mmu-miR-1930-5p
- mmu-miR-1952
- mmu-miR-200b-3p
- mmu-miR-200c-3p
- mmu-miR-201-5p
- mmu-miR-204-5p
- mmu-miR-211-5p
- mmu-miR-3059-5p
- mmu-miR-343
- mmu-miR-369-3p
- mmu-miR-429-3p
